Gene set: cfi
Species: Homo sapiens
Database: Harmonizome dataset GeneRIF Biological Term Annotations
Description: complement factor I. This gene encodes a serine proteinase that is essential for regulating the complement cascade. The encoded preproprotein is cleaved to produce both heavy and light chains, which are linked by disulfide bonds to form a heterodimeric glycoprotein. This heterodimer can cleave and inactivate the complement components C4b and C3b, and it prevents the assembly of the C3 and C5 convertase enzymes. Defects in this gene cause complement factor I deficiency, an autosomal recessive disease associated with a susceptibility to pyogenic infections. Mutations in this gene have been associated with a predisposition to atypical hemolytic uraemic syndrome, a disease characterized by acute renal failure, microangiopathic hemolytic anemia and thrombocytopenia. Primary glomerulonephritis with immmune deposits is another condition associated with mutation of this gene. [provided by RefSeq, Jul 2008] (NCBI Entrez Gene Database, 3426)
Set type: biological term
Association: gene-biological term associations from literature-supported statements describing functions of genes
Measurement: association by literature curation

Genes (8):
- CFHR4 (complement factor H related 4)
- CD46 (CD46 molecule)
- CFHR5 (complement factor H related 5)
- CFI (complement factor I)
- CFHR3 (complement factor H related 3)
- CFHR1 (complement factor H related 1)
- C3 (complement C3)
- CFH (complement factor H)
